Gene list: PC(20:1(11Z)/16:0)
Species: Homo sapiens
Database: Harmonizome dataset HMDB Metabolites of Enzymes
Link: http://www.hmdb.ca/metabolites/HMDB08298
Set type: metabolite
Association: protein-metabolite associations by manual literature curation
Measurement: association by literature curation

Genes (77):
PLA2G4F, PLA2G4A, PLD1, PLA2G12B, MOGAT2, PLA2G5, ATP11B, ATP10B, ATP10A, PLTP, PITPNM2, ATP8A1, PEMT, ATP8A2, LPCAT3, LCAT, ATP9A, PLA2G4B, PLA2G2D, PLSCR3, PITPNM3, PLD6, ATP8B2, PLB1, PTDSS1,
APOA5, PITPNB, PLA2G15, ATP11C, PLSCR1, PITPNA, CLC, PLA2G2E, ATP10D, PCTP, PLA2G4D, ATP11A, LPCAT2, PLA2G4C, ATP8B4, ATP8B3, PEBP4, PLA2G2A, SCGB1A1, PNPLA6, PLA2G12A, CHPT1, ATP8B1, PLSCR4, PLD2,
PCYT1B, ABCB4, ARFGAP1, LYPLA1, SGMS2, PLA2G6, LPCAT1, LRAT, PLSCR2, PLCD3, PLSCR5, PLA2G2F, CHKA, PLA2G4E, PLD3, PLD4, PEBP1, CEPT1, PLA2G3, BDH1, PITPNM1, PCYT1A, PLA2G1B, PLA2G2C, SGMS1,
PLA2G10, LYPLA2
